Panel: Tuberous Sclerosis_Focal Cortical Dysplasia_Hemimegalencephaly
Species: Homo sapiens
Database: PanelApp Australia gene panels (green: diagnostic grade; amber: borderline; red: low evidence)
Description: This panel was developed and used by the Australian Genomics Brain Malformations Flagship. It is maintained by VCGS. Where imaging and clinical features are less specific, consider applying the Malformations of Cortical Development superpanel.
Parent terms: is a Neurology and neurodevelopmental disorders

Genes on the panel (13):
- DEPDC5 (DEP domain containing 5, GATOR1 subcomplex subunit): green, (monoallelic; Epilepsy, familial focal, with variable foci 1 (MIM#604364)) PMID:31444548
- CNTNAP2 (contactin associated protein 2): green, (biallelic; Cortical dysplasia-focal epilepsy syndrome, MIM# 610042) PMID:16571880 PMID:19896112
- NPRL3 (NPR3 like, GATOR1 complex subunit): green, (monoallelic; Epilepsy, familial focal, with variable foci 3 (MIM#617118)) PMID:27173016 PMID:26285051
- NPRL2 (NPR2 like, GATOR1 complex subunit): green, (monoallelic; Epilepsy, familial focal, with variable foci 2- MIM#617116) PMID:29281825 PMID:27173016
- SLC35A2 (solute carrier family 35 member A2): green, (x-linked; Mild malformation of cortical development with oligodendroglial hyperplasia in epilepsy (MOGHE))
- STRADA (STE20 related adaptor alpha): amber, (biallelic; Polyhydramnios, megalencephaly, and symptomatic epilepsy (MIM#611087)) PMID:28688840 PMID:17522105
- TSC2 (TSC complex subunit 2): green, (monoallelic; Tuberous sclerosis-2, MIM# 613254)
- BRAF (B-Raf proto-oncogene, serine/threonine kinase): amber, (monoallelic; RASopathies; Focal cortical dysplasia) PMID:18039946 PMID:18039235
- MTOR (mechanistic target of rapamycin kinase): green, (monoallelic; Smith-Kingsmore syndrome, MIM# 616638) PMID:28892148
- RHEB (Ras homolog, mTORC1 binding): amber, (other; Focal cortical dysplasia, MONDO:0019009, RHEB-related) PMID:41940182 PMID:35687047
- PTEN (phosphatase and tensin homolog): green, (monoallelic; Cowden syndrome 1 158350; Lhermitte-Duclos syndrome 158350) PMID:32162846
- AKT3 (AKT serine/threonine kinase 3): green, (monoallelic; Megalencephaly-polymicrogyria-polydactyly-hydrocephalus syndrome 2, MIM# 615937) PMID:22729224 PMID:22729223
- TSC1 (TSC complex subunit 1): green, (monoallelic; Tuberous sclerosis-1, 191100; Autosomal dominant Focal cortical dysplasia, type II, somatic, 607341) PMID:32917966
